Organism: Homo sapiens
Source: UniBind robust binding sites (part 3 of 3)
Method: ChIP-seq peaks with a well-placed motif match, within 1000 bases of a transcription start site; from most of the collection's experiments

Genes with a site, most supported first, continued:
ENSG00000288900, RNU6-169P, DNAH7, HECW2-AS1, ANKRD44, ENSG00000225979, HSPD1, SGO2, ENSG00000244301, BZW1, BZW1-AS1, BICD1P1, CFLAR-AS1, CASP10, MTND5P25, SCYL2P1, ALS2, NOP58, CD28, CTLA4, ICOS, ENSG00000225216, CMKLR2, AC007879.2, ENSG00000229647,
CREB1, ENSG00000223725, METTL21A, PLEKHM3, PIKFYVE, KANSL1L, AC006994.2, FN1, ENSG00000230695, PECR, TMEM169, ENSG00000232970, LOC107985984, RPL37A, RPL37A-DT, IGFBP5, DIRC3, TNS1, CXCR2, CXCR1, AC021016.3, AC009974.2, STK16, GLB1L, TUBA4B,
DNPEP, LOC105373888, MIR4268, ENSG00000233751, SCG2, WDFY1, ENSG00000286239, FAM124B, CUL3, MFF, MFF-DT, SP110, SP100, ITM2C, HTR2B, RNU6-107P, DGKD, AC013726.1, UGT1A5, AC097713.3, AC097713.1, AC093915.1, ACKR3, MIR4441, AC079612.2,
GPC1, RNPEPL1, AC093585.1, ING5, DEFB132, AL034548.1, NRSN2-AS1, FAM110A, RSPO4, PSMF1, AL110114.1, SIRPB3P, LOC100289473, SNRPB, ZNF343, AVP, RN7SL555P, LOC124904983, ADISSP, AP5S1, AL356414.1, RASSF2, RNA5-8SP7, TRMT6, MCM8,
ENSG00000286235, RN7SL498P, AL035461.2, TMX4, ENSG00000229766, ENSG00000182621, MKKS, SLX4IP, BTBD3-AS1, AIMP1P1, RNU2-56P, SEC23B, NAA20, LINC00237, RPS15AP1, ENSG00000278041, LOC284788, LINC00261, ENSG00000230400, LOC124904963, CST5, AL110503.1, ENSG00000232200, CST7, APMAP,
AL035661.2, ACSS1, AL035252.5, ENTPD6, ENSG00000279322, PYGB, GINS1, NANP, ZNF337-AS1, ZNF337, ENSG00000226465, LINC00028, HM13-AS1, BCL2L1, KIF3B, ENSG00000287850, AL121583.1, NOL4L, LOC101929698, NOL4L-AS1, AL133343.1, SNTA1, E2F1, RALY, RALY-AS1,
EIF2S2, AHCY, ITCH, ENSG00000289720, RBM39, ENSG00000289872, RNU4-40P, SCAND1, AL035420.1, NORAD, EPB41L1, DLGAP4, SLA2, SAMHD1, LOC100419562, SRC, BLCAP, BPI, SNHG17, SNHG11, SLC32A1, RN7SL116P, RNU2-52P, LOC100419859, ENSG00000288843,
RNU6-1251P, RN7SL443P, HNF4A, TTPAL, ENSG00000283440, STK4-DT, ENSG00000283142, LOC101929863, SEMG1, AL021578.1, PIGT, ZNF335, CD40, SLC35H1, LOC124904917, ELMO2, AL354813.1, AL121888.1, ARFGEF2, STAU1, ZNFX1, ZFAS1, SNORD12C, ENSG00000274760, ENSG00000277830,
ENSG00000283529, ENSG00000290421, SPATA2, RNU6-347P, PPIAP10, ZNF217, ENSG00000235415, ENSG00000287886, RBM38, ENSG00000218018, CTCFL, ZBP1, MIR298, GNAS, ENSG00000228340, LOC105372710, LOC105376995, NTSR1, TCFL5, DIDO1, ENSG00000272259, YTHDF1, BIRC7, MIR3196, NKAIN4,
ARFGAP1, EEF1A2, PTK6, FNDC11, ARFRP1, ZGPAT, ENSG00000273154, AL121845.4, LIME1, MIR647, MIR1914, TCEA2, ENSG00000286155, ENSG00000277572, ENSG00000240755, ABCC13, SAMSN1-AS1, SAMSN1, CXADR, AP000474.1, AP000477.2, ATP5PF, AP001596.1, ADAMTS1, HEMK2,
USP16, AF129075.2, CCT8, ENSG00000236056, SOD1, ENSG00000234509, ENSG00000229046, ENSG00000234107, MRAP, ENSG00000238220, IFNAR1, ENSG00000289238, IFNGR2, ENSG00000289939, ENSG00000159216, ENSG00000234703, SETD4, ENSG00000236677, AP000688.3, HLCS, HLCS-AS1, AP001432.1, ENSG00000231123, LINC00114, ETS2,
PSMG1, ENSG00000224388, ENSG00000280109, ZNF295-AS1, ENSG00000289322, UMODL1-AS1, PDE9A, ERVH48-1, CSTB, RRP1, ENSG00000226543, AP001063.1, TRPM2, ENSG00000274225, ENSG00000289857, ENSG00000228709, ENSG00000182912, KRTAP12-1, ITGB2, AL844908.2, SSR4P1, POFUT2, ENSG00000223768, BX322557.2, PCBP3,
ENSG00000205424, MCM3AP, YBEY, MIR3198-1, BID, LINC00528, AC000082.1, TBX1, TANGO2, TRMT2A, RANBP1, RNY1P9, SNAP29, PI4KA, PPIL2, AP000553.9, YPEL1, RNA5SP493, PPM1F, ENSG00000224086, TOP3B, ENSG00000249333, ENSG00000227710, ZNF280A, IGLV3-7,
IGLC1, LOC124905170, LOC124900476, AP000345.2, C22orf15, CABIN1, ADORA2A, AL022324.3, ENSG00000226912, Z99774.1, MIATNB, ENSG00000275942, ENSG00000276991, AL020994.1, ENSG00000289489, PITPNB, TTC28-AS1, ENSG00000277460, MIR3199-2, GAS2L1, LOC102723305, MIR6818, RPL36P17, ENSG00000249590, AC004832.5,
SEC14L4, OSBP2, LIMK2, PATZ1, ENSG00000213888, EIF4ENIF1, AL096701.4, SFI1, Z82244.1, MB, APOL3, MYH9, CSF2RB, CIMIP4, LGALS2, LGALS1, JOSD1, APOBEC3F, ENSG00000225720, LOC101927202, MGAT3, ATF4, TNRC6B, ADSL, ENSG00000284431,
SGSM3, ENSG00000229999, ENSG00000272834, ENSG00000289292, ST13, ENSG00000235513, TEF, ACO2, TOB2, ENSG00000289841, SNU13, C22orf46P, ENSG00000184068, TCF20, ENSG00000182057, LINC01315, POLDIP3, Z93241.1, RNU12, CYB5R3, BIK, TTLL12, SCUBE1-AS1, PARVB, PARVG,
KIAA0930, AL008718.2, WNT7B, ENSG00000235159, CDPF1, ENSG00000289858, GTSE1, GTSE1-DT, ENSG00000232897, AL008636.1, MIR3667HG, ENSG00000226954, LOC105377205, MLC1, MOV10L1, AL022328.3, CR559946.1, SBF1, KLHDC7B, ARSA, ENSG00000289244, ITPR1, ITPR1-DT, BHLHE40, BHLHE40-AS1,
SETD5, THUMPD3-AS1, BRPF1, IL17RE, FANCD2, ENSG00000291078, TATDN2, ENSG00000289763, ATG7, VGLL4, IQSEC1, ENSG00000231362, NUP210, FBLN2, LINC01267, CCDC174, AC090957.1, RBSN, ENSG00000289750, COL6A4P1, RNU6-454P, HACL1, BTD, ANKRD28, AC090945.1,
AC090948.3, RBISP6, BALR6, SATB1, ENSG00000228956, SGO1, ENSG00000231304, ENSG00000289130, TOP2B, MIR4442, NGLY1, TGFBR2, GADL1, STT3B, ENSG00000288926, UBP1, RNA5SP128, CLASP2, ARPP21, AC011816.2, LRRFIP2, MIR26A1, VILL, SLC22A14, ACVR2B,
GORASP1, TTC21A, EEF1A1P24, ENSG00000289279, EIF1B, ENTPD3-AS1, ENSG00000291315, AC009743.1, RPL36P20, RPL7AP83, AC099329.1, ANO10, ABHD5, AC006055.1, ZNF852, ENSG00000252410, LARS2, ENSG00000288720, CCR9, CXCR6, ENSG00000288703, CCR2, LINC02009, ENSG00000288718, NBEAL2,
MAP4, SLC26A6, SLC25A20, KLHDC8B, RHOA, TCTA, ENSG00000290318, RNF123, IP6K1, RBM6, SEMA3F, MIR5787, IFRD2, HEMK1, ENSG00000280003, NEK4, PRKCD, TKT, CACNA1D, LOC124909383, ARHGEF3, ARF4, AC098479.1, AC093418.1, SLC25A26,
KBTBD8, AC020655.1, SUCLG2-DT, ARL6IP5, FRMD4B, FOXP1, EIF4E3, UBE2Q2P9, CCDC137P2, AC105265.4, AC112219.2, NSUN3, DHFR2, GABRR3, LINC00973, TMEM45A, ENSG00000243495, RPL32P7, ALCAM, CD47, HHLA2, TRAT1, DIMT1P1, AC117430.1, CD96,
PLCXD2, PHLDB2, AC117509.1, C3orf52, GCSAM, TBILA, ENSG00000283669, MIR4446, GRAMD1C, ZBTB20-AS4, AC026341.1, B4GALT4, ARHGAP31, RPS26P21, ARHGAP31-AS1, ADPRH, NR1I2, GSK3B, GSK3B-DT, STXBP5L, WDR5B, ENSG00000242531, WDR5B-DT, PARP9, DTX3L,
SLC49A4, SEMA5B, PDIA5, ADCY5, MYLK, RNU6-232P, PLXNA1, PRR23E, ENSG00000289641, ENSG00000290035, LINC02016, LINC01471, MIR7976, DNAJB8, RPN1, LOC124900558, ENSG00000242992, ALG1L2, GSTO3P, CPNE4, UBA5, TMEM108, RYK, AMOTL2, MSL2,
STAG1, STAG1-DT, PIK3CB, SPSB4, PXYLP1, ENSG00000249540, AC117383.1, RASA2, ENSG00000279147, TFDP2, PLS1, TRPC1, AC072028.1, ENSG00000241695, PLOD2, ZIC4, GYG1, ENSG00000240216, LOC101928105, GPR171, SETP11, MBNL1, MBNL1-AS1, DHX36, ENSG00000242925,
KCNAB1, ENSG00000240875, ENSG00000289409, CCNL1, AC092944.1, IQCJ-SCHIP1, TRIM59, TRIM59-IFT80, LINC02067, MTND4LP10, ENSG00000242178, ZBBX, RNU2-20P, RPL21P43, MECOM, SEC62, FHL1P1, GPR160, SKIL, RPL22L1, LOC102724479, RNU6-348P, ACTL6A, LOC124906348, PEX5L,
DNAJC19, ENSG00000276690, SOX2, ENSG00000289435, AC092953.2, ENSG00000289859, TVP23CP3, RPSAP31, MIR4448, EIF2B5, ENSG00000272721, POLR2H, MAGEF1, LOC107986163, AC107294.1, AC107294.3, MAP3K13, RPL34P10, TRA2B, RNU6-1105P, GPS2P2, EIF4A2, AC112907.3, AC112907.1, ENSG00000228952,
BCL6-AS1, LPP, LPP-AS2, RNU6-1109P, ENSG00000238077, CCDC50, OPA1, EEF1A1P23, LINC02026, ENSG00000232874, ENSG00000225742, ENSG00000233058, ENSG00000232873, XXYLT1-AS1, XXYLT1, LOC124909475, APOD, LOC107984010, TNK2, ENSG00000289747, TFRC, PCYT1A, RN7SL738P, RNF168, SMCO1,
NAA50P2, PIGX, CEP19, MELTF-AS1, FYTTD1, DRC9, LMLN, FGFRL1, ENSG00000273179, SPON2, TACC3, TMEM129, POLN, HAUS3, ENSG00000290263, SH3BP2, ADD1, ENSG00000249673, ENSG00000278778, RGS12, NSG1, ENSG00000287786, MRFAP1L2, LINC02481, KIAA0232,
TADA2B, CPEB2, CPEB2-DT, FBXL5, CD38, FGFBP2, MED28, MED28-DT, DCAF16, PACRGL, SOD3, TBC1D19, LOC124900179, STIM2, AC104071.1, ENSG00000286212, AC016687.2, ARAP2-AS1, DTHD1, RPL21P45, PGM2, PSME2P4, LINC01259, TLR6, ENSG00000249207,
N4BP2, ENSG00000205794, LINC02265, RBM47, TMEM33, ENSG00000249771, TXK, TEC, SLAIN2, FRYL, OCIAD2, SNORA26, DANCR, LOC107986281, MIR4449, CHIC2, ENSG00000287534, GSX2, SRD5A3-AS1, CLOCK, ENSG00000272969, SPINK2, LINC02380, ENSG00000286664, RNU1-63P,
STAP1, TMPRSS11F, SULT1B1, UTP3, GRSF1, DCK, COX18, PPBPP1, PPBP, PPBPP2, CXCL2, ENSG00000289241, G3BP2, USO1, NAAA, NUP54, ENSG00000286074, FAM47E, MRPL1, HIGD1AP13, ENSG00000239793, BMP2K, BMP2K-DT, PAQR3, ENSG00000249307,
ENSG00000248408, ANTXR2, SCD5, SEC31A, LIN54, PLAC8, ENSG00000250677, COQ2, ENSG00000274154, HELQ, MRPS18C, GPAT3, AFF1, C4orf36, ENSG00000284968, ENSG00000249973, PPM1K, PPM1K-DT, HERC3, NAP1L5, SNCA, SNCA-AS1, SMARCAD1, SMARCAD1-DT, BMPR1B,
MTTP, TRMT10A, ENSG00000245322, BANK1, ENSG00000246560, CISD2, SLC9B1, SLC9B2, ENSG00000248740, CXXC4-AS1, CXXC4, RNU6-351P, PPA2, ARHGEF38, ENSG00000250522, CYP2U1, CYP2U1-AS1, HADH, LEF1, LEF1-AS1, ENSG00000250485, COL25A1, COL25A1-DT, MCUB, GAR1,
GAR1-DT, EGF, ELOVL6, ENSG00000288685, ENSG00000243280, AC104779.1, ENSG00000230671, METTL14, METTL14-DT, ANXA5, TRPC3, TRPC3-AS1, IL2, SPRY1, LOC105377411, PGRMC2, LOC101927259, JADE1, LINC02377, AC093766.1, ELF2, ENSG00000288785, NDUFC1, NAA15, ENSG00000145391,
AC112236.2, MGST2, USP38, USP38-DT, AC097658.3, SMARCA5, ENSG00000245112, GUSBP5, FREM3, AC106871.1, SMAD1, AC097450.1, PRMT9, ARHGAP10, DCLK2, RPS3A, FHIP1A-DT, FHIP1A, LINC02273, AC079340.3, AC079340.1, RN7SL446P, AC080078.1, ARFIP1, TIGD4,
TRIM2, ENSG00000288637, TMEM131L, GASK1B, TMA16, AC093788.1, RNU6-284P, AC079349.1, DDX60L, RNY4P17, CBR4, ENSG00000251445, SH3RF1, NEK1, HPF1, GALNTL6, GALNT7-DT, MIR548T, MIR4276, NEIL3, ENSG00000249084, ENSG00000249056, CASP3, CENPU, AC084871.1,
ACSL1, SORBS2, CYP4V2, FLJ38576, FAT1, AHRR, AC122719.2, ENSG00000188002, SDHAP3, IRX4, IRX4-DT, LOC124901165, AC126768.1, AC126768.2, ENSG00000289075, LOC105374625, AC010634.1, ICE1, ICE1-DT, MED10, ENSG00000287031, LINC02236, ENSG00000200243, LINC02123, AC091965.4,
ENSG00000248537, DAP, DAP-DT, ANKH, ENSG00000272057, RETREG1, RETREG1-AS1, AC022113.1, ENSG00000289601, SUB1, RAI14, IL7R, NIPBL, NIPBL-DT, RNU6-1190P, EGFLAM, AC008964.1, FYB1, PTGER4, ENSG00000289540, RPL37, ANXA2R, ANXA2R-AS1, ENSG00000249888, C5orf34,
AC114956.1, EMB, ENSG00000289056, PELO, ITGA1, AC008966.2, ENSG00000249069, GZMOP, PLPP1, IL31RA, ENSG00000250961, GAPT, LOC105378998, KIF2A, IPO11, ENSG00000269961, ERBIN, ENSG00000248884, MAP1B, ENSG00000285804, AC063979.2, ARHGEF28, ENSG00000288883, HEXB, ENC1,
SUMO2P5, AGGF1, ENSG00000285000, ZBED3, ZBED3-AS1, PDE8B, AP3B1, HOMER1, FAM151B, FAM151B-DT, AC008434.1, ZCCHC9, CKMT2-AS1, LINC03195, AC026726.1, RPL5P16, LOC105379051, RASA1, SLF1, KIAA0825, AC025766.1, MCTP1, RFESD, GLRX, AC008592.2,
AC020900.1, LNPEP, AC009126.1, RIOK2, AC008883.3, RPS9P3, SLCO4C1, PDZPH1P, ENSG00000272523, ENSG00000289260, PJA2, WDR36, AC008572.1, NREP, APC, HSD17B4, LMNB1, LMNB1-DT, SLC12A2, SLC12A2-DT, SLC27A6, MIR4633, HINT1, ENSG00000290020, RAPGEF6,
ENSG00000231585, ENSG00000281938, ENSG00000197536, ENSG00000283782, RAD50, IL4, AC010307.3, ENSG00000271128, XTBD1, JADE2, KLHL3, HNRNPA0, NPY6R, HSPA9, SIL1, ENSG00000280987, SNHG4, MZB1, DNAJC18, SMIM33, STING1, AC008667.1, PURA, LOC124900193, CYSTM1,
RPL36P11, HARS2, HARS1, SPRY4, LINC01844, NR3C1, HMHB1, ENSG00000285605, JAKMIP2, MIR145, SLC26A2, IRGM, SPARC, ATOX1, G3BP1, LOC100652758, LARP1, HAVCR2, ITK, THG1L, AC025437.3, ENSG00000247699, ENSG00000253978, LCP2, ENSG00000288615,
ENSG00000290019, SNORA74B, KIAA1191, CLTB, FAF2, CDHR2, RGS14, DBN1, ENSG00000279821, PDLIM7, RMND5B, AC008659.1, HNRNPH1, CANX, LTC4S, MGAT4B, SQSTM1, RNF130, MGAT1, ENSG00000280161, ENSG00000231228, OR2V1, ENSG00000250900, WRNIP1, SERPINB1,
ENSG00000230438, SERPINB6, ECI2, ECI2-DT, AL136309.4, ENSG00000260239, ENSG00000288548, FARS2-AS2, NRN1, AL031123.5, ENSG00000288860, AL158817.1, SSR1, ENSG00000230570, PAK1IP1, C6orf52, TMEM14C, MAK, NEDD9, ADTRP, LOC101928253, HIVEP1, EDN1, AL353152.1, ENSG00000282024,
ATXN1, ENSG00000229931, ENSG00000289863, FAM8A1, ENSG00000286885, MBOAT1, ENSG00000227803, E2F3, CDKAL1, AL031767.1, AL512380.1, ENSG00000260455, LOC105374971, C6orf62, ENSG00000288851, RIPOR2, AL133268.3, CMAHP, CARMIL1, TRIM38, H4C2, H3C2, H4C3, H2BC5, ENSG00000289117,
ENSG00000291338, H2AC9P, H1-3, H4C8, ENSG00000289447, H3C9P, LOC101928743, BTN3A2, BTN1A1P1, BTN1A1, PRSS16, CDCA7P1, H3C10, H3C11, AL121944.1, AL358933.1, ZSCAN16-AS1, ZKSCAN3, ZSCAN23, LINC01623, OR2U1P, LINC02569, ENSG00000237775, DDR1, DDX39B,
DDX39B-AS1, NFKBIL1, ATP6V1G2, ATP6V1G2-DDX39B, APOM, BAG6, HSPA1B, ENSG00000289829, SNORD48, SNHG32, AGPAT1, BRD2, KIFC1, ITPR3, HMGA1, SMIM29-AS1, ILRUN-AS1, ANKS1A, DEF6, PPARD, RPL10A, LOC124900228, AL033519.5, KCTD20, PXT1,
SRSF3, CPNE5, FGD2, CMTR1, ZFAND3-DT, KCNK16, KIF6, TUBBP9, TDRG1, LINC00951, ENSG00000225690, NCR2, FOXP4, FOXP4-AS1, PGC, TRERF1, PTCRA, ABCC10, MAD2L1BP, GTPBP2, LINC01512, ENSG00000231881, SCIRT, AL109615.4, HSP90AB1,
SPATS1, RUNX2, SUPT3H, TNFRSF21, CD2AP, ENSG00000270761, ADGRF4, RHAG, CRISP3, ENSG00000288014, MIR5685, ELOVL5, GCLC, COL21A1, DST, BEND6, KIAA1586, BAG2, ENSG00000226803, PRIM2, SDHAF4, ENSG00000262803, OOEP, OOEP-AS1, CGAS,
EEF1A1, ENSG00000289286, CD109, IRAK1BP1, RPL35AP18, TTK, LINC02542, PGM3, RWDD2A, NT5E, ENSG00000280232, ZNF292, LOC124901355, ENSG00000280277, ENSG00000289931, ENSG00000220871, CASP8AP2, NDUFAF4, FBXL4, ENSG00000284999, PRDM1, CRYBG1-AS1, SCML4, RNU6-437P, SNX3,
ENSG00000286562, RNU6-770P, FOXO3, ENSG00000287044, Z95118.2, SESN1, CEP57L1, MICAL1, ZBTB24, ZBTB24-DT, SLC22A16, CDK19, FYN, FYN-DT, LOC105377953, ENSG00000216723, HS3ST5, FRK, DSE, TSPYL1, ENSG00000234117, FAM162B, HDDC2, HEY2, LAMA2,
AKAP7, MED23, ENPP3, ENSG00000200895, ENSG00000219532, STX7, VNN1, SLC18B1, SGK1, LINC03002, AL023693.1, AHI1, AHI1-DT, LOC124901409, MAP7, IFNGR1, OLIG3, ENSG00000230533, HEBP2, ENSG00000215878, ABRACL, CITED2, LOC102723690, VTA1, NMBR,
ENSG00000232618, AIG1, ENSG00000229017, ENSG00000257065, STX11, UTRN, ENSG00000289851, STXBP5, STXBP5-AS1, ENSG00000236591, LOC124901426, TAB2, ZC3H12D, PCMT1, RAET1K, ENSG00000201628, PLEKHG1, AL450344.3, AL450344.2, ENSG00000219747, HSPA8P15, DCPH1, RMND1, MYCT1, LINC02840,
FBXO5, AL080276.2, MTRF1L, IPCEF1, TMEM242, ENSG00000271040, LOC100420839, AL391863.2, SNX9-AS1, TULP4, RN7SL173P, SYTL3, AMZ2P2, AL627422.2, LOC124901449, WTAP, LPAL2, PACRG, PRKN, AL590302.1, SFT2D1, LOC100289495, RPS6KA2, AL611929.1, WDR27,
C6orf120, ENSG00000285733, AL596442.2, ENSG00000227508, PDGFA-DT, DNAAF5, ENSG00000225981, INTS1, GNA12, CARD11, AC024028.1, LINC02983, RNF216, ANKRD61, ZNF12, C1GALT1, RPA3, TMEM106B, ARL4A, ETV1, CRPPA-AS1, CRPPA, LOC317727, SNX13, ENSG00000279048,
SP4, ENSG00000290069, STEAP1B-AS1, NUP42, OSBPL3, LINC03007, MIR148A, AC010719.1, CBX3, HNRNPA2B1, SNX10-AS1, KIAA0087, ENSG00000280255, ENSG00000224322, CHN2, AC004593.2, ENSG00000283618, AC007036.2, AVL9, LSM5, NT5C3A, BBS9, ENSG00000224946, FLJ20712, HERPUD2,
HERPUD2-AS1, ANLN, MATCAP2, AOAH, TRGV1, ENSG00000259826, MPLKIP, SUGCT, ENSG00000289403, LINC01448, C7orf25, COA1, DBNL, ENSG00000288746, OGDH, ZMIZ2, MYO1G, ENSG00000290107, LINC03209, AC020743.2, ENSG00000223475, ENSG00000224669, ENSG00000182722, TMEM248, AUTS2,
CT66, CLDN4, LAT2, ENSG00000287815, ENSG00000279005, GTF2I, HSPB1, YWHAG, PTPN12, AC006043.1, GNAI1, CD36, EIF4EP4, SEMA3D, ELAPOR2, ABCB4, ADAM22, CLDN12, ENSG00000273299, FZD1, MTERF1, LOC112267986, CYP51A1, CYP51A1-AS1, TMBIM7P,
HEPACAM2, ENSG00000231170, RNU6-532P, DLX6, SDHAF3, ASNS, SMURF1, PDAP1, BUD31, ZNF394, ZKSCAN5, ZBED8L, ZSCAN25, OR2AE1, TRIM4, ZNF3, MBLAC1, AC073842.2, ENSG00000289690, ENSG00000289691, TSC22D4, ENSG00000184414, ENSG00000289886, EPHB4, ACHE,
SERPINE1, NAPEPLD, PMPCB, DNAJC2, PSMC2, ENSG00000237606, KMT2E, ENSG00000239569, EFCAB10, SYPL1, PNPLA8, LOC105375448, IMMP2L, GPR85, CAV2-DT, CAV1, CAPZA2, ST7-AS2, AC003084.1, WASL, WASL-DT, RNU6-11P, GPR37, ENSG00000280347, SND1-IT1,
ENSG00000289434, IMPDH1, CALU, IRF5, TNPO3, TPI1P2, ENSG00000241102, SMO, AHCYL2, STRIP2, LOC105375501, MIR182, UBE2H, ENSG00000244036, MEST, ENSG00000277269, MIR29B1, MIR29A, LINC-PINT, MKLN1, CYREN, AC083862.3, RNU6-1154P, RNU6-223P, ENSG00000279483,
CREB3L2-AS1, RPS3AP28, LOC124900246, SVOPL, RNU6-1272P, LUC7L2, AC083880.1, RAB19, AGK, AGK-DT, PRSS3P3, ENSG00000288882, KEL, TMEM139, EPHA1-AS1, ENSG00000176510, ENSG00000270729, OR2Q1P, OR2A25, TPK1, CUL1, ZNF398, ZNF425, RN7SL521P, ZNF212,
LOC155060, ENSG00000244560, ZNF767P, KRABD3, SSPOP, ACTR3C, LRRC61, ENSG00000188707, LOC728743, GIMAP6, GIMAP2, GIMAP1, GIMAP1-GIMAP5, GIMAP5, KCNH2, ASB10, ENSG00000241456, CRYGN, AC006017.1, PAXIP1, PAXIP1-DT, HTR5A, INSIG1, INSIG1-DT, LOC105375610,
MIR595, ESYT2, LINC00689, AC007269.1, ENSG00000288985, FBXO25, AC100810.3, CLN8-AS1, MIR3674, AGPAT5, ENSG00000249898, MIR4659B, ENSG00000291048, LINC02950, ENSG00000289622, ENSG00000254091, MIR124-1HG, MTMR9, AF131216.4, TDH, NEIL2, LONRF1, RNU6-842P, RPL32P19, SLC7A2,
MTUS1, PCM1, LOC124900256, ENSG00000270255, INTS10, DOK2, LGI3, SLC39A14, PDLIM2, PEBP4-AS1, AC037441.2, TNFRSF10B-AS1, TNFRSF10B, TNFRSF10C, TNFRSF10A, TNFRSF10A-DT, SLC25A37, AC011726.3, PNMA2, DPYSL2, PTK2B, EPHX2, NUGGC, ELP3, PNOC,
EXTL3, EXTL3-AS1, LOC105379350, LOC107986935, AC044849.1, MBOAT4, DCTN6, DCTN6-DT, UBXN8, AC067838.1, TTI2, SNORD13, RNF122, AF279873.3, MTND5P41, ERLIN2, LOC102723701, BRF2, ASH2L, AC084024.3, STAR, AC087362.1, NSD3, FGFR1, AC069120.1,
PLEKHA2, KAT6A, IKBKB, IKBKB-DT, AC090739.1, SPIDR, MCM4, PRKDC, ENSG00000289275, PCMTD1, ENSG00000228801, AC064807.3, CHCHD7, BPNT2, UBXN2B, TOX-DT, TOX, AC087664.1, ENSG00000253879, RAB2A, ENSG00000251396, AC113143.3, ENSG00000254119, GGH, YTHDF3,
ENSG00000270673, AC069133.1, PDE7A, SULF1, LACTB2, XKR9, ENSG00000285579, EYA1, RDH10-AS1, RPS3AP32, JPH1, GDAP1, PEX2, ENSG00000288756, IL7, ENSG00000285744, ENSG00000261618, LOC124901966, RNU2-71P, ZNF704, PAG1, IMPA1, SNX16, LINC02235, AC100801.1,
LOC107986954, RPSAP74, OSGIN2, NBN, PIP4P2, RUNX1T1, AC084346.1, PDP1, MIR378D2HG, MIR378D2, CDH17, CFAP418, CFAP418-AS1, CPQ, MTDH, AP002982.2, POP1, RIDA, RNU6-914P, RPL19P14, VPS13B, VPS13B-DT, ENSG00000237704, MIR875, POLR2K,
RNF19A, PABPC1, YWHAZ, ENSG00000253395, AP002907.1, LOC101927245, ENSG00000253669, CTHRC1, ENSG00000253477, RPL12P24, PKHD1L1, SYBU, LOC644335, SAMD12, ENSG00000281641, MAL2, ENPP2, SNTB1, ENSG00000272502, AC108136.1, ENSG00000253819, DERL1, ENSG00000250727, LOC101927588, RNF139,
RNF139-DT, NDUFB9, TATDN1, RN7SL329P, LINC02964, SOD1P3, RNU4-25P, ENSG00000278275, AC011257.1, MIR3686, ENSG00000229140, ENSG00000253720, ENSG00000200304, LOC124902027, TMEM71, AF230666.2, ST3GAL1, ENSG00000261220, LOC101927798, AC105180.2, LINC02055, ENSG00000279766, ENSG00000280326, DENND3-AS1, ENSG00000280035,
LINC01300, LY6E, ENSG00000247317, LY6S-AS1, TOP1MT, MAFA, SPATC1, EXOSC4, AC109322.1, ENSG00000290230, SLC33A2, AC084125.3, ZNF7, COMMD5, AL158832.2, DOCK8, AL158832.1, PUM3, ENSG00000289552, RFX3, ENSG00000232104, ENSG00000288963, SLC1A1, SPATA6L, MIR101-2,
AL158147.1, AL135786.2, RIC1, INCR1, AL135923.1, PTPRD-AS1, ENSG00000288876, AL137017.1, ENSG00000215237, ENSG00000291185, TTC39B, SNAPC3, PSIP1, SAXO1, RRAGA, HAUS6, DENND4C, RPS6, NDUFA5P3, ACER2, AL391834.3, MLLT3, FOCAD, FOCAD-AS1, IFT74,
PLAA, C9orf72, MIR873, ENSG00000236796, DNAJA1, APTX, TRBV25OR9-2, PRSS3, UBE2R2, UBE2R2-AS1, MYORG, SPMIP6, DNAJB5-DT, UNC13B, CD72, LOC101926948, SIT1, RMRP, TPM2, TLN1, SPAG8, TMEM8B, ENSG00000213866, RNU6-677P, ZBTB5,
FBXO10, SLC25A51, RNU7-124P, ENSG00000234680, RNA5SP283, LINC01410, AL512625.3, ENSG00000289159, CEMIP2, LOC101927234, ANXA1, AL451127.1, NMRK1, PCSK5, TLE4, TLE1, TLE1-DT, RPS6P12, FRMD3, UBQLN1, UBQLN1-AS1, NAA35, AL161447.2, AL772337.2, ENSG00000287750,
ENSG00000276535, AL390791.1, SECISBP2, SEMA4D, AL158071.4, SNORA84, MIR3651, NOL8, OGN, LOC101928014, PTPDC1, MIRLET7A1HG, ZNF169, PCAT7, FBP1, ENSG00000158169, AL354861.3, ERCC6L2-AS1, ERCC6L2, RNU6-1160P, ZNF367, AL133477.2, CDC14B, PRXL2C, MIR1302-8,
TMOD1, XPA, AL354726.1, GALNT12, LOC124902229, NR4A3, RN7SL75P, ENSG00000230161, ZNF189, FKTN, FKTN-AS1, RAD23B, CTNNAL1, PALM2AKAP2, RNU6-1039P, GNG10, SUSD1, ENSG00000225513, HSDL2, KIAA1958, ENSG00000230185, SLC31A2, SLC31A1, WDR31, RGS3,
TMEM268, TNFSF15, LOC101928748, TLR4, ENSG00000285082, CUTALP, PHF19, TRAF1, PTGS1, AL359636.1, AL359636.2, NR5A1, MIR181A2, MIR181B2, ARPC5L, ENSG00000289285, GOLGA1, ENSG00000232630, ENSG00000235332, GAPVD1, RN7SL30P, DPM2, LOC124902280, AL360268.1, SLC25A25,
LCN2, TRUB2, COQ4, CERCAM, SPTAN1, LOC101929270, ZDHHC12, ENSG00000223478, AL353803.5, LOC124900275, NTMT1, TOR1A, MIR6855, ENSG00000224988, ENSG00000288956, AL158207.2, FNBP1, AL136141.1, ASS1, AIF1L, ENSG00000289000, AL358781.1, NTNG2, TSC1, MIR548AW,
RALGDS, REXO4, LOC102723971, LINC02846, PMPCA, ENTR1, NALT1, MIR4674, SNHG7, CCDC183, CLIC3, TMEM210, MT-TL1, MT-TV, MT-RNR2, NLGN4X, TBL1X, CLCN4, AC003666.1, MID1, ENSG00000288817, LOC105373133, AC079171.1, TRAPPC2, ACE2,
RNU5F-7P, ENSG00000226536, SYAP1, LOC124905266, SCML1, SCML2, PPEF1, SH3KBP1, MBTPS2, CXorf58, APOO, ZFX, ZFX-AS1, AF241728.1, ENSG00000238123, MIR3937, ENSG00000289570, ENSG00000288856, BCOR, ENSG00000225238, DUSP21, UBA1, TIMP1, SLC38A5, TBC1D25,
RBM3, AC115618.1, WAS, SUV39H1, HDAC6, PCSK1N, SLC35A2, FOXP3, TSR2, PFKFB1, SPIN4, ZC4H2, MSN, MIR223, OPHN1, ENSG00000213740, DGAT2L6, FOXO4, IL2RG, ENSG00000285171, OGT, NHSL2, JPX, ENSG00000274430, ENSG00000276784,
RLIM, PGK1, RTL3, GPR174, BRWD3, LOC124905202, APOOL, CHM, DRP2, GLA, HNRNPH2, ARMCX5, ARMCX5-GPRASP2, LL0XNC01-250H12.3, TCEAL1, CLDN2, NUP62CL, ENSG00000227610, TSC22D3, SNORD96B, DOCK11, SH2D1A, XPNPEP2, ENSG00000235189, AIFM1,
AL139234.1, ENOX2, STK26, HS6ST2, LINC00629, MMGT1, SLC9A6, GPR101, EOLA1, ENSG00000241489, MIR2114, MTMR1, NAA10, HCFC1-AS1, MIR3202-1, MIR3202-2, GAB3, F8, FUNDC2, IL9R

Transcription factor: TAL1 (TAL bHLH transcription factor 1, erythroid differentiation factor)
